Myc (Myc proto-oncogene, bHLH transcription factor) (part 4 of 5)
Mus musculus, TFLink, small- and large-scale evidence

Targets, continued:
Pacsin3, Padi2, Padi4, Padi6, Paf1, Pafah1b1, Pafah1b2, Pafah1b3, Pafah2, Pag1, Pagr1a, Pagr1b, Pah, Paics, Paip1, Paip2, Paip2b, Pak1, Pak1ip1, Pak2, Pak3, Pak4, Pak5, Pak6, Pakap,
Palb2, Pald1, Palld, Palm, Palm3, Palmd, Pals1, Pals2, Pam, Pam16, Pan2, Pan3, Pank1, Pank2, Pank3, Pank4, Panx1, Panx3, Paox, Papln, Papola, Papolg, Pappa2, Papss1, Papss2,
Paqr3, Paqr4, Paqr5, Paqr6, Paqr7, Paqr8, Paqr9, Pard3, Pard3b, Pard6a, Pard6b, Pard6g, Parg, Park7, Parl, Parm1, Parn, Parp10, Parp11, Parp12, Parp14, Parp16, Parp2, Parp3, Parp4,
Parp6, Parp8, Parp9, Parpbp, Pars2, Parva, Parvb, Parvg, Pask, Pate1, Pate14, Pate2, Pate4, Patj, Patl1, Patz1, Pawr, Pax2, Pax3, Pax4, Pax5, Pax6, Pax8, Pax9, Paxbp1,
Paxip1, Paxx, Pbdc1, Pbk, Pbld1, Pbld2, Pbrm1, Pbx1, Pbx2, Pbx3, Pbx4, Pbxip1, Pcbd1, Pcbd2, Pcbp1, Pcbp2, Pcbp3, Pcbp4, Pcca, Pccb, Pcdh1, Pcdh10, Pcdh12, Pcdh15, Pcdh17,
Pcdh18, Pcdh19, Pcdh7, Pcdh9, Pcdha1, Pcdha4, Pcdha5, Pcdha8, Pcdhac1, Pcdhb16, Pcdhb22, Pcdhb7, Pcdhb8, Pcdhga1, Pcdhga10, Pcdhga11, Pcdhga6, Pcdhga8, Pcdhgc3, Pcdhgc4, Pcdhgc5, Pced1a, Pced1b, Pcf11, Pcgf1,
Pcgf2, Pcgf3, Pcgf5, Pcgf6, Pcid2, Pcif1, Pck1, Pck2, Pclaf, Pclo, Pcm1, Pcmt1, Pcmtd1, Pcmtd2, Pcna, Pcnp, Pcnt, Pcnx1, Pcnx2, Pcnx3, Pcnx4, Pcolce, Pcolce2, Pcp4, Pcp4l1,
Pcsk1n, Pcsk2, Pcsk4, Pcsk5, Pcsk6, Pcsk7, Pcsk9, Pctp, Pcx, Pcyox1, Pcyox1l, Pcyt1a, Pcyt1b, Pcyt2, Pdap1, Pdcd10, Pdcd11, Pdcd1lg2, Pdcd2, Pdcd2l, Pdcd4, Pdcd5, Pdcd6, Pdcd6ip, Pdcd7,
Pdcl, Pdcl3, Pde10a, Pde11a, Pde12, Pde1a, Pde1b, Pde1c, Pde2a, Pde3b, Pde4a, Pde4b, Pde4c, Pde4d, Pde4dip, Pde5a, Pde6a, Pde6b, Pde6c, Pde6d, Pde7a, Pde7b, Pde8a, Pde8b, Pde9a,
Pdf, Pdgfa, Pdgfb, Pdgfc, Pdgfd, Pdgfra, Pdgfrb, Pdgfrl, Pdha1, Pdhb, Pdhx, Pdia2, Pdia3, Pdia4, Pdia5, Pdia6, Pdik1l, Pdilt, Pdk1, Pdk2, Pdk3, Pdk4, Pdlim1, Pdlim2, Pdlim3,
Pdlim4, Pdlim5, Pdlim7, Pdp1, Pdp2, Pdpk1, Pdpn, Pdpr, Pdrg1, Pds5a, Pds5b, Pdss1, Pdss2, Pdx1, Pdxdc1, Pdxk, Pdxp, Pdzd11, Pdzd2, Pdzd4, Pdzd7, Pdzd8, Pdzd9, Pdzk1, Pdzk1ip1,
Pdzph1, Pdzrn3, Pdzrn4, Pea15a, Peak1, Pear1, Pebp1, Pecam1, Pecr, Peds1, Pef1, Peg10, Peg12, Peg3, Peli1, Peli2, Peli3, Pelo, Pelp1, Pemt, Penk, Pepd, Pepf, Per1, Per2,
Per3, Perm1, Perp, Pes1, Pet100, Pet117, Pex1, Pex10, Pex11a, Pex11b, Pex11g, Pex12, Pex13, Pex14, Pex16, Pex19, Pex26, Pex3, Pex5, Pex5l, Pex6, Pex7, Pf4, Pfas, Pfdn1,
Pfdn2, Pfdn4, Pfdn5, Pfdn6, Pfkfb1, Pfkfb2, Pfkfb3, Pfkfb4, Pfkl, Pfkm, Pfkp, Pfn1, Pfn2, Pfn4, Pfpl, Pgam1, Pgam2, Pgam5, Pgap1, Pgap2, Pgap3, Pgap4, Pgap6, Pgbd1, Pgbd5,
Pgd, Pgf, Pgghg, Pggt1b, Pgk1, Pgls, Pglyrp1, Pglyrp2, Pgm1, Pgm2, Pgm2l1, Pgm3, Pgm5, Pgp, Pgpep1, Pgpep1l, Pgrmc1, Pgrmc2, Pgs1, Phactr1, Phactr2, Phactr3, Phactr4, Phax, Phb1,
Phb2, Phc2, Phc3, Pheta1, Pheta2, Phex, Phf1, Phf10, Phf11, Phf11a, Phf11b, Phf11c, Phf12, Phf13, Phf14, Phf19, Phf2, Phf20, Phf20l1, Phf21a, Phf21b, Phf23, Phf24, Phf3, Phf5a,
Phf6, Phf7, Phf8, Phgdh, Phgr1, Phip, Phka1, Phka2, Phkb, Phkg1, Phkg2, Phlda1, Phlda2, Phlda3, Phldb1, Phldb2, Phldb3, Phlpp1, Phlpp2, Phospho1, Phospho2, Phox2a, Phpt1, Phrf1, Phtf1,
Phtf2, Phxr2, Phyh, Phyhd1, Phyhip, Phyhipl, Phykpl, Pi15, Pi16, Pi4k2a, Pi4k2b, Pi4ka, Pi4kb, Pianp, Pias1, Pias2, Pias3, Pias4, Pibf1, Picalm, Pick1, Pid1, Pidd1, Pierce2, Piezo1,
Piezo2, Pif1, Piga, Pigb, Pigc, Pigf, Pigg, Pigh, Pigk, Pigl, Pigm, Pign, Pigo, Pigp, Pigq, Pigr, Pigs, Pigt, Pigu, Pigv, Pigw, Pigx, Pigyl, Pigz, Pih1d1,
Pih1d2, Pik3ap1, Pik3c2a, Pik3c2b, Pik3c2g, Pik3c3, Pik3ca, Pik3cb, Pik3cd, Pik3cg, Pik3ip1, Pik3r1, Pik3r2, Pik3r3, Pik3r4, Pik3r5, Pik3r6, Pikfyve, Pilrb1, Pilrb2, Pim2, Pim3, Pimreg, Pin1, Pin1rt1,
Pin4, Pink1, Pinlyp, Pinx1, Pip4k2a, Pip4k2b, Pip4k2c, Pip4p1, Pip4p2, Pip5k1a, Pip5k1b, Pip5k1c, Pip5kl1, Pipox, Pir, Pira13, Pisd, Pithd1, Pitpna, Pitpnb, Pitpnc1, Pitpnm1, Pitpnm2, Pitpnm3, Pitrm1,
Pitx1, Pitx2, Pitx3, Piwil1, Piwil2, Piwil4, Pja1, Pja2, Pjvk, Pkd1, Pkd1l2, Pkd2, Pkd2l2, Pkdcc, Pkdrej, Pkhd1, Pkia, Pkib, Pkig, Pklr, Pkm, Pkmyt1, Pkn1, Pkn2, Pkn3,
Pknox1, Pknox2, Pkp1, Pkp2, Pkp3, Pkp4, Pla1a, Pla2g10, Pla2g12a, Pla2g12b, Pla2g15, Pla2g1b, Pla2g2a, Pla2g2c, Pla2g2e, Pla2g3, Pla2g4a, Pla2g4b, Pla2g4c, Pla2g4e, Pla2g4f, Pla2g5, Pla2g6, Pla2g7, Pla2r1,
Plaa, Plaat1, Plaat3, Plaat5, Plac1, Plac8, Plac8l1, Plag1, Plagl1, Plagl2, Plat, Plau, Plaur, Plb1, Plbd1, Plbd2, Plcb1, Plcb2, Plcb3, Plcb4, Plcd1, Plcd3, Plcd4, Plce1, Plcg1,
Plcg2, Plch1, Plch2, Plcl1, Plcl2, Plcxd1, Plcxd2, Plcxd3, Pld1, Pld2, Pld3, Pld4, Pld6, Plec, Plek, Plek2, Plekha1, Plekha2, Plekha3, Plekha4, Plekha5, Plekha6, Plekha7, Plekha8, Plekhb1,
Plekhb2, Plekhd1, Plekhf1, Plekhf2, Plekhg1, Plekhg2, Plekhg3, Plekhg4, Plekhg5, Plekhg6, Plekhh1, Plekhh2, Plekhh3, Plekhj1, Plekhm1, Plekhm2, Plekhm3, Plekho1, Plekho2, Plekhs1, Plg, Plgrkt, Plin1, Plin2, Plin3,
Plin4, Plin5, Plk1, Plk2, Plk3, Plk4, Plk5, Pllp, Pln, Plod1, Plod2, Plod3, Plp2, Plpbp, Plpp1, Plpp2, Plpp3, Plpp4, Plpp5, Plpp6, Plpp7, Plppr1, Plppr2, Plppr3, Plppr4,
Plrg1, Pls1, Pls3, Plscr1, Plscr1l1, Plscr2, Plscr3, Pltp, Plvap, Plxdc1, Plxdc2, Plxna1, Plxna2, Plxna3, Plxna4, Plxnb1, Plxnb2, Plxnc1, Plxnd1, Pm20d1, Pm20d2, Pmaip1, Pmel, Pmepa1, Pmf1,
Pmfbp1, Pml, Pmm1, Pmm2, Pmp2, Pmp22, Pmpca, Pmpcb, Pms1, Pms2, Pmvk, Pnck, Pnisr, Pnkd, Pnkp, Pnldc1, Pnliprp1, Pnma1, Pnma2, Pnma8a, Pnma8b, Pnmt, Pnn, Pno1, Pnp,
Pnpla1, Pnpla2, Pnpla3, Pnpla6, Pnpla7, Pnpla8, Pnpo, Pnpt1, Pnrc1, Pnrc2, Poc1a, Poc1b, Poc5, Podn, Podnl1, Podxl, Podxl2, Pofut1, Pofut2, Pofut4, Pogk, Poglut1, Poglut2, Poglut3, Pogz,
Pola1, Pola2, Polb, Pold1, Pold2, Pold3, Pold4, Poldip2, Poldip3, Pole, Pole2, Pole3, Pole4, Polg, Polg2, Polh, Poli, Polk, Poll, Polm, Poln, Polq, Polr1a, Polr1b, Polr1c,
Polr1d, Polr1e, Polr1f, Polr1g, Polr1h, Polr1has, Polr2a, Polr2b, Polr2c, Polr2d, Polr2e, Polr2f, Polr2g, Polr2h, Polr2i, Polr2j, Polr2k, Polr2l, Polr2m, Polr3a, Polr3b, Polr3c, Polr3d, Polr3e, Polr3f,
Polr3g, Polr3gl, Polr3h, Polr3k, Polrmt, Pom121, Pom121l2, Pomgnt1, Pomgnt2, Pomk, Pomp, Pomt1, Pomt2, Pon1, Pon2, Pon3, Pop1, Pop4, Pop5, Pop7, Popdc1, Popdc2, Por, Porcn, Postn,
Pot1a, Pot1b, Potefam1, Pou2af1, Pou2af3, Pou2f1, Pou2f2, Pou3f1, Pou3f2, Pou3f3, Pou4f1, Pou4f2, Pou5f1, Pou5f2, Pou6f1, Pou6f2, Ppa1, Ppa2, Ppan, Ppara, Ppard, Ppargc1a, Ppargc1b, Ppat, Ppbp,
Ppcdc, Ppcs, Ppdpf, Ppef1, Ppef2, Ppfia1, Ppfia2, Ppfia3, Ppfia4, Ppfibp1, Ppfibp2, Pphln1, Ppia, Ppib, Ppic, Ppid, Ppie, Ppif, Ppig, Ppih, Ppil1, Ppil2, Ppil3, Ppil4, Ppil6,
Ppip5k1, Ppip5k2, Ppl, Ppm1a, Ppm1b, Ppm1d, Ppm1e, Ppm1f, Ppm1g, Ppm1h, Ppm1j, Ppm1k, Ppm1l, Ppm1m, Ppme1, Ppox, Ppp1ca, Ppp1cb, Ppp1cc, Ppp1r10, Ppp1r11, Ppp1r12a, Ppp1r12b, Ppp1r12c, Ppp1r13b,
Ppp1r13l, Ppp1r14a, Ppp1r14b, Ppp1r14d, Ppp1r15a, Ppp1r15b, Ppp1r16a, Ppp1r16b, Ppp1r17, Ppp1r18, Ppp1r1b, Ppp1r2, Ppp1r21, Ppp1r26, Ppp1r27, Ppp1r35, Ppp1r36, Ppp1r36dn, Ppp1r37, Ppp1r3b, Ppp1r3c, Ppp1r3d, Ppp1r3e, Ppp1r3f, Ppp1r42,
Ppp1r7, Ppp1r8, Ppp1r9a, Ppp1r9b, Ppp2ca, Ppp2cb, Ppp2r1a, Ppp2r1b, Ppp2r2a, Ppp2r2b, Ppp2r2c, Ppp2r2d, Ppp2r3a, Ppp2r3c, Ppp2r3d, Ppp2r5a, Ppp2r5b, Ppp2r5c, Ppp2r5d, Ppp2r5e, Ppp3ca, Ppp3cb, Ppp3cc, Ppp3r1, Ppp4c,
Ppp4r1, Ppp4r2, Ppp4r3a, Ppp4r3b, Ppp4r4, Ppp5c, Ppp6c, Ppp6r1, Ppp6r3, Pprc1, Ppt1, Ppt2, Pptc7, Ppwd1, Pqbp1, Pradc1, Praf2, Prag1, Pram1, Pramel12, Pramel13, Pramel15, Pramel17, Pramel6, Prap1,
Prc1, Prcc, Prcd, Prcp, Prdm1, Prdm10, Prdm11, Prdm13, Prdm14, Prdm15, Prdm16, Prdm2, Prdm4, Prdm5, Prdm6, Prdm8, Prdm9, Prdx1, Prdx2, Prdx3, Prdx4, Prdx5, Prdx6, Preb, Prelid1,
Prelid2, Prelid3a, Prelid3b, Prelp, Prep, Prepl, Prex1, Prex2, Prf1, Prg2, Prg3, Prg4, Prh1, Prickle1, Prickle2, Prickle3, Prickle4, Prim1, Prim2, Prima1, Primpol, Prkaa1, Prkaa2, Prkab1, Prkab2,
Prkaca, Prkacb, Prkag1, Prkag2, Prkag3, Prkar1a, Prkar1b, Prkar2a, Prkar2b, Prkca, Prkcb, Prkcd, Prkce, Prkcg, Prkch, Prkci, Prkcq, Prkcsh, Prkcz, Prkd1, Prkd2, Prkd3, Prkdc, Prkg1, Prkg2,
Prkn, Prkra, Prkrip1, Prkx, Prl2b1, Prl2c3, Prl7a1, Prl7b1, Prlh, Prlhr, Prlr, Prmt2, Prmt3, Prmt5, Prmt6, Prmt7, Prmt8, Prmt9, Prn, Prnd, Prnp, Prob1, Proc, Proca1, Procr,
Prodh, Prodh2, Prok1, Prok2, Prokr1, Prom1, Prom2, Prop1, Prorp, Prorsd1, Pros1, Proser1, Proser2, Proser3, Prox1, Prox2, Proz, Prp2, Prpf18, Prpf19, Prpf3, Prpf31, Prpf38a, Prpf38b, Prpf39,
Prpf4, Prpf40a, Prpf40b, Prpf4b, Prpf6, Prpf8, Prph, Prps1, Prps1l3, Prps2, Prpsap1, Prpsap2, Prr11, Prr12, Prr13, Prr14, Prr14l, Prr15, Prr15l, Prr16, Prr18, Prr19, Prr23a3, Prr29, Prr3,
Prr33, Prr36, Prr5, Prr5l, Prr7, Prr9, Prrc1, Prrc2a, Prrc2b, Prrc2c, Prrg1, Prrg2, Prrg4, Prrt1, Prrt1b, Prrt2, Prrt3, Prrt4, Prrx1, Prrx2, Prss12, Prss16, Prss2, Prss21, Prss23,
Prss27, Prss3, Prss32, Prss35, Prss36, Prss38, Prss40, Prss41, Prss42, Prss43, Prss44, Prss46, Prss48, Prss50, Prss51, Prss53, Prss54, Prss55, Prss57, Prss8, Prtg, Prtn3, Prune1, Prune2, Prx,
Prxl2a, Prxl2b, Prxl2c, Psap, Psapl1, Psat1, Psd, Psd2, Psd3, Psd4, Psen1, Psen2, Psenen, Psg16, Psg26, Psg29, Psip1, Pskh1, Psma1, Psma2, Psma3, Psma4, Psma5, Psma6, Psma7,
Psma8, Psmb1, Psmb10, Psmb2, Psmb3, Psmb4, Psmb5, Psmb6, Psmb7, Psmb8, Psmb9, Psmc1, Psmc2, Psmc3, Psmc3ip, Psmc4, Psmc5, Psmc6, Psmd1, Psmd10, Psmd11, Psmd12, Psmd13, Psmd14, Psmd2,
Psmd3, Psmd4, Psmd5, Psmd6, Psmd7, Psmd8, Psmd9, Psme1, Psme2, Psme3, Psme3ip1, Psme4, Psmf1, Psmg1, Psmg2, Psmg3, Psmg4, Pspc1, Psph, Pspn, Psrc1, Pstk, Pstpip1, Pstpip2, Ptafr,
Ptar1, Ptbp1, Ptbp2, Ptbp3, Ptcd1, Ptcd2, Ptcd3, Ptch1, Ptch2, Ptchd1, Ptchd1as, Ptchd4, Ptcra, Ptdss1, Ptdss2, Pten, Pter, Ptf1a, Ptgdr, Ptgds, Ptger1, Ptger2, Ptger3, Ptger4, Ptges,
Ptges2, Ptges3, Ptges3l, Ptgfr, Ptgfrn, Ptgir, Ptgis, Ptgr1, Ptgr2, Ptgr3, Ptgs1, Ptgs2, Pth, Pth1r, Pthlh, Ptk2, Ptk2b, Ptk6, Ptk7, Ptma, Ptms, Ptn, Ptov1, Ptp4a1, Ptp4a2,
Ptp4a3, Ptpa, Ptpdc1, Ptpn1, Ptpn11, Ptpn12, Ptpn13, Ptpn14, Ptpn18, Ptpn2, Ptpn21, Ptpn22, Ptpn23, Ptpn3, Ptpn4, Ptpn5, Ptpn6, Ptpn7, Ptpn9, Ptpra, Ptprb, Ptprc, Ptprcap, Ptprd, Ptpre,
Ptprf, Ptprg, Ptprh, Ptprj, Ptprk, Ptprm, Ptprn, Ptprn2, Ptpro, Ptprq, Ptprr, Ptprs, Ptprt, Ptpru, Ptprz1, Ptrh1, Ptrh2, Ptrhd1, Pts, Pttg1, Pttg1ip, Pttg1ip2, Ptx3, Ptx4, Pudp,
Puf60, Pum1, Pum2, Pum3, Pura, Purb, Purg, Pus1, Pus10, Pus3, Pus7, Pus7l, Pusl1, Pvalb, Pvr, Pwp1, Pwp2, Pwwp2a, Pwwp2b, Pwwp3a, Pwwp3b, Pxdc1, Pxdn, Pxk, Pxmp2,
Pxmp4, Pxn, Pxt1, Pxylp1, Pycard, Pycr1, Pycr2, Pycr3, Pygb, Pygl, Pygm, Pygo1, Pygo2, Pym1, Pyroxd1, Pyroxd2, Pyurf, Pzp2, Qars1, Qdpr, Qki, Qng1, Qpctl, Qprt, Qrfp,
Qrfpr, Qrfprl, Qrich1, Qrich2, Qrsl1, Qser1, Qsox1, Qsox2, Qtgal, Qtman, Qtrt1, Qtrt2, R3hcc1, R3hcc1l, R3hdm1, R3hdm2, R3hdm4, R3hdml, Rab10, Rab11a, Rab11b, Rab11fip1, Rab11fip2, Rab11fip3, Rab11fip4,
Rab11fip5, Rab12, Rab13, Rab14, Rab15, Rab17, Rab18, Rab19, Rab1a, Rab1b, Rab20, Rab21, Rab22a, Rab23, Rab24, Rab25, Rab26, Rab27a, Rab27b, Rab28, Rab29, Rab2a, Rab2b, Rab30, Rab31,
Rab32, Rab33a, Rab33b, Rab34, Rab35, Rab36, Rab37, Rab39a, Rab39b, Rab3a, Rab3b, Rab3c, Rab3d, Rab3gap1, Rab3gap2, Rab3il1, Rab3ip, Rab40b, Rab40c, Rab42, Rab43, Rab44, Rab4a, Rab4b, Rab5a,
Rab5b, Rab5c, Rab5if, Rab6a, Rab6b, Rab7, Rab7b, Rab8a, Rab8b, Rab9, Rabac1, Rabep1, Rabep2, Rabepk, Rabgap1, Rabgap1l, Rabgef1, Rabggta, Rabggtb, Rabif, Rabl2, Rabl3, Rabl6, Rac1, Rac2,
Rac3, Racgap1, Rack1, Rad1, Rad17, Rad18, Rad21, Rad21l, Rad23a, Rad23b, Rad50, Rad51, Rad51ap1, Rad51ap2, Rad51b, Rad51c, Rad51d, Rad52, Rad54b, Rad54l, Rad54l2, Rad9a, Rad9b, Radil, Radx,
Rae1, Raet1e, Raf1, Rag1, Rag2, Rai1, Rai14, Rai2, Rala, Ralb, Ralbp1, Ralgapa1, Ralgapa2, Ralgapb, Ralgds, Ralgps1, Ralgps2, Raly, Ramac, Ramacl, Ramp1, Ramp2, Ramp3, Ran, Ranbp1,
Ranbp10, Ranbp17, Ranbp2, Ranbp3, Ranbp3l, Ranbp6, Ranbp9, Rangap1, Rangrf, Rap1a, Rap1b, Rap1gap, Rap1gap2, Rap1gds1, Rap2a, Rap2c, Rapgef1, Rapgef2, Rapgef3, Rapgef4, Rapgef5, Rapgef6, Rapgefl1, Raph1, Rapsn,
Rara, Rarb, Rarg, Rarres1, Rarres2, Rars1, Rars2, Rasa1, Rasa2, Rasa3, Rasa4, Rasal1, Rasal2, Rasal3, Rasd1, Rasd2, Rasef, Rasgef1a, Rasgef1b, Rasgef1c, Rasgrf1, Rasgrf2, Rasgrp1, Rasgrp2, Rasgrp3,
Rasgrp4, Rasl10a, Rasl10b, Rasl11a, Rasl11b, Rasl12, Rasl2-9, Rassf1, Rassf10, Rassf2, Rassf3, Rassf4, Rassf5, Rassf6, Rassf7, Rassf8, Raver1, Raver2, Rb1, Rb1cc1, Rbak, Rbbp4, Rbbp5, Rbbp6, Rbbp7,
Rbbp8, Rbbp8nl, Rbbp9, Rbck1, Rbfa, Rbfox1, Rbfox2, Rbfox3, Rbis, Rbks, Rbl1, Rbl2, Rbm10, Rbm11, Rbm12, Rbm12b1, Rbm12b2, Rbm14, Rbm15, Rbm15b, Rbm17, Rbm18, Rbm19, Rbm20, Rbm22,
Rbm24, Rbm25, Rbm26, Rbm27, Rbm28, Rbm3, Rbm33, Rbm34, Rbm38, Rbm39, Rbm4, Rbm41, Rbm42, Rbm43, Rbm44, Rbm45, Rbm46, Rbm47, Rbm48, Rbm4b, Rbm5, Rbm6, Rbm7, Rbm8a, Rbms1,
Rbms2, Rbms3, Rbmx, Rbmx2, Rbmxl1, Rbp1, Rbp2, Rbp4, Rbp7, Rbpj, Rbpjl, Rbpms, Rbpms2, Rbsn, Rbx1, Rc3h1, Rc3h2, Rcan1, Rcan2, Rcan3, Rcbtb1, Rcbtb2, Rcc1, Rcc1l, Rcc2,
Rccd1, Rce1, Rchy1, Rcl1, Rcn1, Rcn2, Rcn3, Rcor1, Rcor2, Rcor3, Rcsd1, Rd3, Rd3l, Rdh1, Rdh10, Rdh11, Rdh12, Rdh13, Rdh14, Rdh16, Rdh16f1, Rdh16f2, Rdh5, Rdh7, Rdh9,
Rdm1, Rdx, Rec114, Rec8, Reck, Recql, Recql4, Recql5, Reep1, Reep2, Reep3, Reep4, Reep5, Reep6, Reg1, Reg3d, Rela, Relb, Relch, Rell1, Rell2, Reln, Relt, Rem1, Rem2,
Ren1, Renbp, Rep15, Repin1, Reps1, Reps2, Rer1, Rere, Rerg, Rergl, Resf1, Rest, Ret, Retn, Retreg1, Retreg2, Retreg3, Retsat, Rev1, Rev3l, Rex1bd, Rexo1, Rexo2, Rexo4, Rexo5,
Rfc1, Rfc2, Rfc3, Rfc4, Rfc5, Rfesd, Rffl, Rfk, Rflna, Rflnb, Rfng, Rft1, Rftn1, Rftn2, Rfwd3, Rfx1, Rfx2, Rfx3, Rfx4, Rfx5, Rfx7, Rfx8, Rfxank, Rfxap, Rgcc,
Rgl1, Rgl2, Rgl3, Rgma, Rgmb, Rgn, Rgp1, Rgs1, Rgs10, Rgs11, Rgs12, Rgs14, Rgs16, Rgs17, Rgs18, Rgs19, Rgs2, Rgs20, Rgs22, Rgs3, Rgs4, Rgs6, Rgs7, Rgs7bp, Rgs8,
Rgs9, Rgs9bp, Rgsl1, Rhag, Rhbdd1, Rhbdd2, Rhbdd3, Rhbdf1, Rhbdf2, Rhbdl1, Rhbdl2, Rhbdl3, Rhbg, Rhcg, Rhd, Rheb, Rhebl1, Rhno1, Rhoa, Rhob, Rhobtb1, Rhobtb2, Rhobtb3, Rhoc, Rhod,
Rhof, Rhog, Rhoh, Rhoj, Rhoq, Rhot1, Rhot2, Rhou, Rhov, Rhox13, Rhpn1, Rhpn2, Ribc1, Ribc2, Ric1, Ric3, Ric8a, Ric8b, Rictor, Rida, Rif1, Rigi, Riiad1, Rilp, Rilpl1,
Rilpl2, Rimbp2, Rimkla, Rimklb, Rims1, Rims2, Rims3, Rims4, Rin1, Rin2, Rin3, Ring1, Rinl, Rint1, Riok1, Riok2, Riok3, Riox1, Riox2, Ripk1, Ripk2, Ripk3, Ripk4, Ripor1, Ripor2,
Ripor3, Ripply1, Ripply2, Ripply3, Rit1, Rita1, Rlbp1, Rlf, Rlim, Rln1, Rmc1, Rmdn1, Rmdn2, Rmdn3, Rmi1, Rmi2, Rmnd1, Rmnd5a, Rmnd5b, Rmp64, Rnase1, Rnase10, Rnase11, Rnase12, Rnase13,
Rnase2a, Rnase4, Rnase6, Rnaseh1, Rnaseh2a, Rnaseh2b, Rnaseh2c, Rnasek, Rnasel, Rnaset2a, Rnaset2b, Rnd1, Rnd2, Rnd3, Rnf10, Rnf103, Rnf11, Rnf111, Rnf112, Rnf113a1, Rnf113a2, Rnf114, Rnf115, Rnf121, Rnf122,
Rnf123, Rnf125, Rnf126, Rnf128, Rnf13, Rnf130, Rnf135, Rnf138, Rnf139, Rnf14, Rnf141, Rnf144a, Rnf144b, Rnf145, Rnf146, Rnf149, Rnf150, Rnf151, Rnf152, Rnf157, Rnf166, Rnf167, Rnf168, Rnf169, Rnf17,
Rnf170, Rnf181, Rnf182, Rnf183, Rnf185, Rnf186, Rnf187, Rnf19a, Rnf19b, Rnf2, Rnf20, Rnf207, Rnf208, Rnf212, Rnf213, Rnf214, Rnf215, Rnf216, Rnf217, Rnf220, Rnf222, Rnf225, Rnf227, Rnf24, Rnf25,
Rnf26, Rnf31, Rnf32, Rnf34, Rnf38, Rnf39, Rnf4, Rnf40, Rnf41, Rnf43, Rnf44, Rnf5, Rnf6, Rnf7, Rnf7l, Rnf8, Rnft1, Rnft2, Rngtt, Rnh1, Rnls, Rnmt, Rnpc3, Rnpep, Rnpepl1,
Rnps1, Ro60, Robo1, Robo2, Robo3, Rock1, Rock2, Rogdi, Rom1, Romo1, Ropn1l, Ror1, Ror2, Rora, Rorb, Rorc, Rp1l1, Rp2, Rp9, Rpa1, Rpa3, Rpain, Rpap1, Rpap2, Rpap3,
Rpe, Rpf1, Rpf2, Rpgr, Rpgrip1, Rpgrip1l, Rph3a, Rph3al, Rpia, Rpl10, Rpl10a, Rpl11, Rpl12, Rpl13, Rpl13a, Rpl14, Rpl15, Rpl17, Rpl18, Rpl18a, Rpl19, Rpl21, Rpl22, Rpl22l1, Rpl23,
Rpl23a, Rpl24, Rpl26, Rpl27, Rpl27a, Rpl28, Rpl29, Rpl3, Rpl30, Rpl31, Rpl32, Rpl34, Rpl35, Rpl35a, Rpl36, Rpl36a, Rpl37, Rpl37a, Rpl38, Rpl39, Rpl39l, Rpl4, Rpl41, Rpl5, Rpl6,
Rpl7, Rpl7a, Rpl7l1, Rpl9, Rplp0, Rplp1, Rplp2, Rpn1, Rpn2, Rpp14, Rpp21, Rpp25, Rpp25l, Rpp30, Rpp38, Rpp40, Rprd1a, Rprd1b, Rprd2, Rprm, Rprml, Rps10, Rps11, Rps12, Rps13,
Rps14, Rps15, Rps15a, Rps16, Rps17, Rps18, Rps18-ps6, Rps19, Rps19bp1, Rps2, Rps20, Rps21, Rps23, Rps23rg1, Rps24, Rps25, Rps26, Rps27, Rps27a, Rps27l, Rps28, Rps29, Rps3, Rps3a1, Rps4x,
Rps5, Rps6, Rps6ka1, Rps6ka2, Rps6ka3, Rps6ka4, Rps6ka5, Rps6ka6, Rps6kb1, Rps6kb2, Rps6kc1, Rps6kl1, Rps7, Rps8, Rps9, Rpsa, Rptor, Rpusd1, Rpusd2, Rpusd3, Rpusd4, Rrad, Rraga, Rragb, Rragc,
Rragd, Rras, Rras2, Rrbp1, Rreb1, Rrh, Rrm1, Rrm2, Rrm2b, Rrn3, Rrp1, Rrp12, Rrp15, Rrp1b, Rrp36, Rrp7a, Rrp8, Rrp9, Rrs1, Rsad1, Rsad2, Rsbn1, Rsbn1l, Rsf1, Rskr,
Rsl1, Rsl1d1, Rsl24d1, Rslcan18, Rsph1, Rsph10b, Rsph14, Rsph3a, Rsph3b, Rsph4a, Rsph6a, Rsph9, Rspo2, Rspo4, Rspry1, Rsrc1, Rsrc2, Rsrp1, Rsu1, Rtbdn, Rtca, Rtcb, Rtel1, Rtf1, Rtf2,
Rtkn, Rtkn2, Rtl1, Rtl3, Rtl5, Rtl6, Rtl8b, Rtl8c, Rtl9, Rtn1, Rtn2, Rtn3, Rtn4, Rtn4ip1, Rtn4r, Rtn4rl1, Rtn4rl2, Rtp1, Rtp3, Rtp4, Rtraf, Rttn, Rubcn, Rubcnl, Rufy1,
Rufy2, Rufy3, Rufy4, Rundc1, Rundc3a, Rundc3b, Runx1t1, Runx2, Runx3, Rusc1, Rusc2, Rusf1, Ruvbl1, Ruvbl2, Rwdd1, Rwdd2a, Rwdd2b, Rwdd3, Rwdd4a, Rxfp1, Rxfp2, Rxfp3, Rxfp4, Rxra, Rxrb,
Rxrg, Rxylt1, Rybp, Ryk, Ryr1, Ryr2, Ryr3, S100a1, S100a10, S100a11, S100a13, S100a14, S100a16, S100a2, S100a3, S100a4, S100a5, S100a6, S100a7a, S100a8, S100b, S100g, S100pbp, S1pr1, S1pr2,
S1pr3, S1pr4, S1pr5, Saa1, Saa2, Saa4, Saal1, Sac3d1, Sack1a, Sack1b, Sack1d, Sack1e, Sack1f, Sack1g, Sack1h, Sacm1l, Sacs, Sae1, Safb, Safb2, Sag, Sall2, Sall3, Sall4, Samd1,
Samd10, Samd11, Samd12, Samd13, Samd14, Samd15, Samd4, Samd5, Samd8, Samd9l, Samhd1, Samm50, Samsn1, Samt2b, Samt3, Samtor, Sanbr, Sap25, Sap30, Sap30bp, Sap30l, Sapcd1, Sapcd2, Sar1a, Sar1b,
Saraf, Sardh, Sarm1, Sarnp, Sars1, Sars2, Sart1, Sart3, Sash1, Sash3, Sass6, Sat1, Sat2, Satb1, Satb2, Sav1, Saxo1, Saxo2, Saxo5, Saxo6, Saysd1, Sbds, Sbf1, Sbf2, Sbk1,
Sbk2, Sbno1, Sbno2, Sbp, Sbpl, Sbsn, Sbspon, Sc5d, Scaf1, Scaf11, Scaf4, Scaf8, Scai, Scamp1, Scamp2, Scamp3, Scamp4, Scamp5, Scand1, Scap, Scara3, Scara5, Scarb1, Scarb2, Scarf1,
Scarf2, Sccpdh, Scd1, Scd2, Scd3, Scd4, Scel, Scfd1, Scfd2, Scg2, Scg3, Scg5, Scgb1b24, Scgb1b30, Scgb1c1, Scgb2b26, Scgb3a2, Scgn, Schip1, Scimp, Scin, Sclt1, Scly, Scmh1, Scml2,
Scml4, Scn11a, Scn1a, Scn1b, Scn2a, Scn2b, Scn3a, Scn3b, Scn4b, Scn5a, Scn8a, Scn9a, Scnm1, Scnn1a, Scnn1b, Scnn1g, Sco1, Sco2, Scoc, Scp2, Scpep1, Scpppq1, Scrib, Scrn1, Scrn2,
Scrn3, Scrt1, Scrt2, Sct, Sctr, Scube1, Scube2, Scube3, Scx, Scyl1, Scyl2, Scyl3, Sdad1, Sdc1, Sdc2, Sdc3, Sdc4, Sdcbp, Sdcbp2, Sdccag8, Sde2, Sdf2, Sdf2l1, Sdf4, Sdha,
Sdhaf2, Sdhaf3, Sdhaf4, Sdhb, Sdhc, Sdhd, Sdk1, Sdk2, Sdr16c5, Sdr39u1, Sdr42e1, Sdr9c7, Sds, Sdsl, Sebox, Sec11a, Sec11c, Sec13, Sec14l1, Sec14l2, Sec14l4, Sec14l5, Sec16a, Sec16b, Sec22a,
Sec22b, Sec22c, Sec23a, Sec23b, Sec23ip, Sec24a, Sec24b, Sec24c, Sec24d, Sec31a, Sec31b, Sec61a1, Sec61a2, Sec61b, Sec61bl, Sec61g, Sec62, Sec63, Secisbp2, Secisbp2l, Sectm1b, Seh1l, Sel1l, Sel1l2, Sel1l3,
Sele, Selenbp1, Selenbp2, Selenof, Selenoh, Selenoi, Selenok, Selenom, Selenon, Selenoo, Selenop, Selenos, Selenot, Selenov, Selenow, Sell, Selp, Selplg, Sem1, Sema3a, Sema3b, Sema3c, Sema3d, Sema3e, Sema3f,
Sema3g, Sema4a, Sema4b, Sema4c, Sema4d, Sema4f, Sema4g, Sema5a, Sema5b, Sema6a, Sema6b, Sema6c, Sema6d, Sema7a, Semp2l1, Senp1, Senp2, Senp3, Senp5, Senp6, Senp7, Senp8, Sephs1, Sephs2, Sepsecs,
Septin1, Septin10, Septin11, Septin12, Septin14, Septin2, Septin3, Septin4, Septin5, Septin6, Septin7, Septin8, Septin9, Serac1, Serbp1, Serf1, Serf2, Sergef, Serhl, Serinc1, Serinc3, Serinc4, Serinc5, Serp1, Serp2,
Serpina10, Serpina11, Serpina16, Serpina1a, Serpina1c, Serpina1d, Serpina1e, Serpina1f, Serpina3a, Serpina3f, Serpina3g, Serpina3i, Serpina3m, Serpina3n, Serpina5, Serpina6, Serpina7, Serpina9, Serpinb10, Serpinb1a, Serpinb1b, Serpinb2, Serpinb3b, Serpinb5, Serpinb6a,
Serpinb6b, Serpinb6c, Serpinb6d, Serpinb6e, Serpinb8, Serpinb9, Serpinb9b, Serpinc1, Serpind1, Serpine1, Serpine2, Serpinf1, Serpinf2, Serping1, Serpinh1, Serpini1, Serpini2, Sertad1, Sertad2, Sertad3, Sertad4, Sertm1, Sesn1, Sesn2, Sesn3,
Sestd1, Set, Setbp1, Setd1a, Setd1b, Setd2, Setd3, Setd5, Setd6, Setd7, Setdb2, Setmar, Setx, Sez6, Sez6l, Sez6l2, Sf1, Sf3a1, Sf3a2, Sf3a3, Sf3b1, Sf3b2, Sf3b3, Sf3b4, Sf3b6,
Sfi1, Sfmbt1, Sfmbt2, Sfpq, Sfr1, Sfrp1, Sfrp2, Sfrp4, Sfswap, Sft2d1, Sft2d2, Sfta2, Sftpb, Sftpc, Sftpd, Sfxn1, Sfxn2, Sfxn3, Sfxn4, Sfxn5, Sgca, Sgcb, Sgcd, Sgce, Sgcz,
Sgf29, Sgip1, Sgk1, Sgk2, Sgk3, Sgms1, Sgms2, Sgo1, Sgo2, Sgpl1, Sgpp1, Sgpp2, Sgsh, Sgsm1, Sgsm2, Sgsm3, Sgta, Sgtb, Sh2b1, Sh2b2, Sh2b3, Sh2d1b1, Sh2d2a, Sh2d3c, Sh2d4a,
Sh2d4b, Sh2d5, Sh2d6, Sh3bgr, Sh3bgrl, Sh3bgrl2, Sh3bgrl3, Sh3bp1, Sh3bp2, Sh3bp4, Sh3bp5, Sh3bp5l, Sh3d19, Sh3gl1, Sh3gl2, Sh3gl3, Sh3glb1, Sh3glb2, Sh3kbp1, Sh3pxd2a, Sh3pxd2b, Sh3rf1, Sh3rf2, Sh3rf3, Sh3tc1,
Sh3tc2, Sh3yl1, Shank1, Shank2, Shank3, Sharpin, Shb, Shbg, Shc1, Shc2, Shc3, Shc4, Shcbp1, Shcbp1l, She, Shf, Shfl, Shisa2, Shisa3, Shisa4, Shisa5, Shisa6, Shisa7, Shisa9, Shisal1,
Shisal2a, Shisal2b, Shkbp1, Shld1, Shld2, Shmt1, Shmt2, Shoc2, Shox2, Shpk, Shprh, Shq1, Shroom1, Shroom2, Shroom3, Shroom4, Siae, Siah1a, Siah1b, Siah2, Siah3, Sidt1, Sidt2, Sigirr, Siglec1,
Siglec15, Siglece, Siglecg, Siglech, Sigmar1, Sik1, Sik2, Sik3, Sike1, Sil1, Sim1, Sim2, Simc1, Sin3a, Sin3b, Sinhcaf, Sipa1, Sipa1l1, Sipa1l2, Sipa1l3, Sir2l1, Siral2, Sirpa, Sirt1, Sirt2,
Sirt3, Sirt4, Sirt5, Sirt6, Sirt7, Sis, Sit1, Siva1, Six1, Six2, Six3, Six4, Six5, Six6, Ska1, Ska2, Ska3, Skap1, Skap2, Ski, Skic2, Skic3, Skic8, Skida1, Skil,
Skint2, Skint7, Skor1, Skp1, Skp2, Sla, Sla2, Slain1, Slain2, Slamf1, Slamf6, Slamf7, Slamf8, Slamf9, Slbp, Slc10a1, Slc10a2, Slc10a3, Slc10a4, Slc10a4-ps, Slc10a5, Slc10a6, Slc10a7, Slc11a1, Slc11a2,
Slc12a2, Slc12a3, Slc12a4, Slc12a5, Slc12a6, Slc12a7, Slc12a8, Slc12a9, Slc13a1, Slc13a2, Slc13a3, Slc13a4, Slc13a5, Slc14a1, Slc14a2, Slc15a2, Slc15a3, Slc15a4, Slc15a5, Slc16a1, Slc16a10, Slc16a11, Slc16a12, Slc16a13, Slc16a14,
Slc16a2, Slc16a3, Slc16a4, Slc16a5, Slc16a6, Slc16a7, Slc16a9, Slc17a1, Slc17a2, Slc17a3, Slc17a4, Slc17a5, Slc17a6, Slc17a8, Slc17a9, Slc18a1, Slc18a3, Slc18b1, Slc19a1, Slc19a2, Slc19a3, Slc1a1, Slc1a2, Slc1a3, Slc1a4,
Slc1a5, Slc1a6, Slc1a7, Slc20a1, Slc20a2, Slc22a1, Slc22a12, Slc22a14, Slc22a15, Slc22a16, Slc22a20, Slc22a21, Slc22a23, Slc22a27, Slc22a3, Slc22a30, Slc22a4, Slc22a5, Slc22a7, Slc23a1, Slc23a2, Slc23a3, Slc23a4, Slc24a2, Slc24a3,
Slc24a4, Slc25a1, Slc25a10, Slc25a11, Slc25a12, Slc25a13, Slc25a14, Slc25a15, Slc25a16, Slc25a17, Slc25a18, Slc25a19, Slc25a2, Slc25a20, Slc25a21, Slc25a22, Slc25a23, Slc25a25, Slc25a26, Slc25a27, Slc25a28, Slc25a29, Slc25a3, Slc25a30, Slc25a31,
Slc25a32, Slc25a33, Slc25a34, Slc25a35, Slc25a36, Slc25a38, Slc25a39, Slc25a4, Slc25a40, Slc25a42, Slc25a43, Slc25a44, Slc25a45, Slc25a46, Slc25a47, Slc25a48, Slc25a5, Slc25a51, Slc25a53, Slc26a1, Slc26a11, Slc26a2, Slc26a3, Slc26a5, Slc26a6,
Slc26a7, Slc26a8, Slc26a9, Slc27a1, Slc27a2, Slc27a3, Slc27a4, Slc27a5, Slc27a6, Slc28a1, Slc28a3, Slc29a1, Slc29a2, Slc29a3, Slc29a4, Slc2a1, Slc2a10, Slc2a12, Slc2a13, Slc2a2, Slc2a3, Slc2a4, Slc2a5, Slc2a6, Slc2a7,
Slc2a8, Slc2a9, Slc30a1, Slc30a10, Slc30a2, Slc30a3, Slc30a4, Slc30a5, Slc30a6, Slc30a7, Slc30a9, Slc31a1, Slc31a2, Slc32a1, Slc33a1, Slc33a2, Slc34a2, Slc34a3, Slc35a1, Slc35a2, Slc35a3, Slc35a4, Slc35a5, Slc35b1, Slc35b2,
Slc35b3, Slc35b4, Slc35c1, Slc35d1, Slc35d2, Slc35d3, Slc35e1, Slc35e2, Slc35e3, Slc35e4, Slc35f1, Slc35f2, Slc35f3, Slc35f4, Slc35f5, Slc35f6, Slc35g1, Slc35g2, Slc35h1, Slc36a1, Slc36a2, Slc36a4, Slc37a1, Slc37a2, Slc37a3,
Slc37a4, Slc38a1, Slc38a10, Slc38a11, Slc38a12, Slc38a2, Slc38a3, Slc38a4, Slc38a6, Slc38a7, Slc38a8, Slc38a9, Slc39a1, Slc39a10, Slc39a11, Slc39a13, Slc39a14, Slc39a3, Slc39a4, Slc39a5, Slc39a6, Slc39a7, Slc39a8, Slc39a9, Slc3a1,
Slc3a2, Slc40a1, Slc41a1, Slc41a2, Slc41a3, Slc43a1, Slc43a2, Slc43a3, Slc44a1, Slc44a2, Slc44a3, Slc44a4, Slc44a5, Slc45a1, Slc45a3, Slc45a4, Slc46a1, Slc46a2, Slc46a3, Slc47a1, Slc47a2, Slc48a1, Slc49a3, Slc49a4, Slc4a1,
Slc4a10, Slc4a11, Slc4a1ap, Slc4a2, Slc4a3, Slc4a4, Slc4a5, Slc4a7, Slc4a8, Slc4a9, Slc50a1, Slc51a, Slc51b, Slc52a2, Slc52a3, Slc5a11, Slc5a12, Slc5a3, Slc5a4a, Slc5a5, Slc5a6, Slc5a8, Slc5a9, Slc60a1, Slc60a2a,
Slc60a2b, Slc60a2c, Slc61a1, Slc66a1, Slc66a2, Slc66a3, Slc67a1, Slc67a2, Slc68a1, Slc68a2, Slc6a1, Slc6a11, Slc6a12, Slc6a13, Slc6a14, Slc6a15, Slc6a16, Slc6a17, Slc6a19, Slc6a2, Slc6a20a, Slc6a20b, Slc6a21, Slc6a3, Slc6a4,
Slc6a5, Slc6a6, Slc6a7, Slc6a8, Slc6a9, Slc71a2, Slc72a1, Slc75a1, Slc7a1, Slc7a10, Slc7a11, Slc7a14, Slc7a15, Slc7a2, Slc7a3, Slc7a4, Slc7a5, Slc7a6, Slc7a6os, Slc7a7, Slc7a8, Slc7a9, Slc8a3, Slc8b1, Slc9a1,
Slc9a2, Slc9a3, Slc9a4, Slc9a5, Slc9a6, Slc9a7, Slc9a8, Slc9a9, Slc9b1, Slc9b2, Slc9d1, Slco1a1, Slco1a4, Slco1a5, Slco1a6, Slco1a7, Slco1a8, Slco1b2, Slco1c1, Slco2a1, Slco2b1, Slco3a1, Slco4a1, Slco4c1, Slco5a1,
Slf1, Slf2, Slfn1, Slfn14, Slfn2, Slfn3, Slfn4, Slfn8, Slfn9, Slirp, Slit2, Slit3, Slitrk2, Slitrk5, Slitrk6, Slk, Slmap, Slpi, Sltm, Slu7, Slurp1, Slurp2, Slx1b, Slx4, Slx4ip,
Slx9, Smad1, Smad2, Smad3, Smad4, Smad5, Smad6, Smad7, Smad9, Smagp, Smap1, Smap2, Smarca4, Smarca5, Smarcad1, Smarcal1, Smarcb1, Smarcc1, Smarcc2, Smarcd1, Smarcd2, Smarcd3, Smarce1, Smbd1, Smc1a,
Smc1b, Smc2, Smc3, Smc4, Smc5, Smc6, Smchd1, Smco2, Smco4, Smcp, Smcr8, Smdt1, Smg1, Smg5, Smg6, Smg7, Smg8, Smg9, Smim1, Smim10l1, Smim10l2a, Smim11, Smim12, Smim13, Smim14,
Smim15, Smim17, Smim18, Smim19, Smim20, Smim22, Smim24, Smim26, Smim29, Smim3, Smim30, Smim33, Smim35, Smim41, Smim45, Smim5, Smim7, Smim8, Smlr1, Smn1, Smndc1, Smo, Smoc1, Smoc2, Smok2a
